Gene list: GOCC_CELL_PROJECTION_MEMBRANE
Species: Homo sapiens
Database: MSigDB 2026.2.Hs, GO cellular component
Description: cell projection membrane
Exact source: GO:0031253

Members (390):
ABCA7, ABCG2, ACE2, ADAM17, ADCY3, ADGRE2, ADGRV1, ADORA1, ADORA2A, AIF1, AIF1L, AKAP5, AKT2, AMN, AMN1, ANK1, ANK3, ANTXR1, APC, APC2, APPL2, AQP1, AQP8, ARF4, ARF6,
ARHGAP45, ARHGEF2, ARHGEF4, ARL13A, ARL13B, ARPC1A, ARPC2, ATF4, ATP1B2, ATP2B2, ATP6AP2, ATP6V0A4, B4GALT1, BBIP1, BBS1, BBS2, BBS4, BBS5, BBS7, BBS9, BMX, BRWD1, C2CD5, CA4, CA9,
CACNG8, CASK, CD24, CD36, CD44, CDHR1, CDHR2, CDHR5, CDKL5, CEACAM1, CEACAM20, CFL1, CHRNA7, CIB1, CLASP2, CLCN2, CLCN3, CLRN2, CLTB, CLTRN, CNGA1, CNGA2, CNGA3, CNGA4, CNGB1,
CNGB3, CNTNAP2, CORO1C, CSPG4, CTNNB1, CUBN, CYBRD1, CYS1, DAGLA, DDN, DHRS3, DIAPH1, DLC1, DLG1, DMD, DMTN, DOCK8, DPEP1, DPP4, DRD1, DRD2, DRD5, EEF1A1, EFCAB7, EGFR,
EHD1, EHD3, EPB41L3, EPB41L5, EPHA2, EPS15, EPS8, EPS8L1, EPS8L2, EPS8L3, ERBB2, EVC, EVC2, EZR, FAM107A, FAP, FCRL3, FERMT1, FERMT2, FFAR4, FGD2, FGD5, FGR, FOLR1, FSCN1,
FSCN3, FZD9, GABBR1, GABRA1, GABRA2, GABRA3, GABRA4, GABRA5, GABRA6, GABRE, GABRG1, GABRG2, GABRG3, GAP43, GNA12, GNA13, GNAT1, GNAT2, GNB5, GPER1, GPI, GPR157, GPR161, GPR37L1, GPR45,
GPR88, GRIA1, GRK2, GUCA1A, GUCA1ANB-GUCA1A, GUCA1B, GUCA1C, GUCY2D, GUCY2F, HCN1, HCN2, HHIP, HIP1R, HLA-G, HPCA, HSP90AA1, ICAM5, IFIT5, INPP5K, INSR, IQCE, ITGA3, ITGA5, ITGAV, ITGB1,
ITGB3, ITLN1, IZUMO1R, JCAD, KANK1, KCNA2, KCNB1, KCNC1, KCNC2, KCNC3, KCNC4, KCNK1, KCNN4, KIRREL1, KSR1, LAMP5, LCP1, LIMA1, LRP2, LRRC4C, MACF1, MAPRE1, MAPT, MC4R, MCHR1,
MICALL1, MOSMO, MPP2, MSN, MTMR6, MTMR9, MTSS2, MTTP, MUC20, MXRA8, MYO10, MYO1C, MYO1D, MYO6, NAPEPLD, NCKAP1, NDRG4, NF2, NHERF1, NME1, OPN1LW, OPN1MW, OPN1MW2, OPN1MW3, OPN1SW,
OPRD1, P2RY12, PACSIN1, PACSIN2, PAK1, PALM, PDE4A, PDE6A, PDE6B, PDE6C, PDE6G, PDE6H, PDE9A, PDPN, PDXP, PDZK1, PEX19, PHLPP2, PIEZO1, PIP5K1A, PIP5K1C, PKD1, PKD1L1, PKD2, PKD2L1,
PKHD1L1, PLA2G4F, PLB1, PLCG1, PLCG2, PLD2, PLEK, PLEK2, PLEKHA1, PLEKHO1, PLXND1, PODXL, POPDC1, PPP1R9B, PRCD, PROM1, PROM2, PSD, PSD2, PSD3, PSD4, PTCH1, PTCH2, PTPRH, PTPRJ,
RAB25, RAB35, RAB40B, RAB8A, RAC1, RAP2A, RASGRP2, RGS9, RGS9BP, RHO, RHOA, RIGI, RIPOR2, ROBO2, ROM1, RPS3, S100P, SCIMP, SCNN1A, SEPTIN2, SGCE, SH2D3C, SH3BGRL3, SH3YL1, SHANK2,
SHANK3, SHISA6, SHISA7, SHISA8, SHISA9, SI, SLC11A2, SLC12A2, SLC12A5, SLC17A3, SLC17A4, SLC19A1, SLC1A2, SLC20A2, SLC22A12, SLC22A5, SLC24A2, SLC26A2, SLC26A3, SLC26A4, SLC26A6, SLC27A4, SLC28A1, SLC28A2, SLC28A3,
SLC34A1, SLC34A2, SLC34A3, SLC38A4, SLC39A6, SLC3A1, SLC46A1, SLC5A1, SLC5A6, SLC60A2, SLC6A18, SLC6A19, SLC6A6, SLC75A1, SLC7A11, SLC7A5, SLC7A8, SLC7A9, SLC9A3, SLC9A5, SMO, SNAP29, SNTG1, SPATA13, SPRY2,
SPRY4, SPTBN1, SRC, SSTR3, STX4, SYNE2, SYNJ2, SYTL1, TACR3, TAS2R4, TAS2R43, TAS2R46, TBC1D10C, TCTN2, TCTN3, TESC, THEM4, THY1, TIRAP, TLN1, TMEM17, TMEM231, TMEM67, TPM1, TRPM6,
TRPV1, TRPV4, TSPEAR, TTC8, TTYH1, TWF1, TXNDC15, TZMP1, UMOD, UNC5A, USH2A, UTRN, VASP, VEZT, WWC1
